microRNA set: Gmcl1
Species: Mus musculus
Database: miEAA, miRTarBase mature

microRNAs (2):
- mmu-miR-124-3p
- mmu-miR-362-5p
